# 16707423-Table1

Organism: Homo sapiens
Source: Harmonizome dataset GeneSigDB Published Gene Signatures
Set type: PubMedID
Association: gene-PubMedID associations by PubMedID of publication reporting gene signature
Measurement: association by data aggregation

Genes (25):
- BIRC3 (baculoviral IAP repeat containing 3)
- BIRC5 (baculoviral IAP repeat containing 5)
- C10orf95 (chromosome 10 open reading frame 95)
- CCL20 (C-C motif chemokine ligand 20)
- CCN2 (cellular communication network factor 2)
- CLU (clusterin)
- COL1A1 (collagen type I alpha 1 chain)
- CXCL8 (C-X-C motif chemokine ligand 8)
- CYCS (cytochrome c, somatic)
- GADD45A (growth arrest and DNA damage inducible alpha)
- GDF15 (growth differentiation factor 15)
- IER3 (immediate early response 3)
- IGFALS (insulin like growth factor binding protein acid labile subunit)
- IGFBP1 (insulin like growth factor binding protein 1)
- IGFBP3 (insulin like growth factor binding protein 3)
- INHBA (inhibin subunit beta A)
- NFKBIA (NFKB inhibitor alpha)
- PLAU (plasminogen activator, urokinase)
- PNP (purine nucleoside phosphorylase)
- SAA1 (serum amyloid A1)
- TFDP3 (transcription factor Dp family member 3)
- TFPI2 (tissue factor pathway inhibitor 2)
- TGM2 (transglutaminase 2)
- TNXB (tenascin XB)
- VCX (variable charge X-linked)

Study: PMID:16707423
Link: http://genesigdb.org/genesigdb/signaturedetail.jsp?signatureId=16707423-Table1
